# glutaric acidemia I

Organism: Caenorhabditis elegans
Source: Alliance of Genome Resources disease annotations
Evidence codes: IEA electronic annotation

An organic acidemia characterized by impaired lysine, hydroxylysine, and tryptophan metabolism, increased urinary excretion of glutaric acid, and accumulation of 3-hydroxyglutaric and glutaric acid, resulting in striatal injury and a severe dystonic dyskinetic movement disorder that has material basis in homozygous or compound heterozygous mutation in the GCDH gene on chromosome 19p13.

Associated genes (1):
- F54D5.7 (putative glutaryl-CoA dehydrogenase, mitochondrial): implicated via orthology, IEA based on GCDH (Hsa), Gcdh (Mmu)

Identifier: DOID:0111254
Synonyms: GA1; GA I; glutaric academia type 1; glutaric acidemia 1; glutaric acidemia type 1; Glutaric Acidemia Type I
Parent terms: is a autosomal recessive disease; is a organic acidemia; is a Metabolic Brain Diseases; is a Glutaric Aciduria
